IRE1-mediated unfolded protein response
Xenopus tropicalis, Gene Ontology annotations

The series of molecular signals mediated by the endoplasmic reticulum stress sensor IRE1 (Inositol-requiring transmembrane kinase/endonuclease). Begins with activation of IRE1 in response to endoplasmic reticulum (ER) stress, and ends with regulation of a downstream cellular process, e.g. transcription. One target of activated IRE1 is the transcription factor HAC1 in yeast, or XBP1 in mammals; IRE1 cleaves an intron of a mRNA coding for HAC1/XBP1 to generate an activated HAC1/XBP1 transcription factor, which controls the up regulation of UPR-related genes. At least in mammals, IRE1 can also signal through additional intracellular pathways including JNK and NF-kappaB.

Identifier: GO:0036498
Synonyms: endoplasmic reticulum unfolded protein response; IRE1 signaling; IRE1 branch of UPR; UPR signaling by IRE1 stress sensor
Parent terms: is a endoplasmic reticulum unfolded protein response
Aspect: biological process
Evidence codes: IBA biological aspect of ancestor; IEA electronic annotation

Genes annotated directly (3):
- ern2 (endoplasmic reticulum to nucleus signaling 2): acts upstream of or within, IEA | involved in, IBA
- dnajc10 (DnaJ heat shock protein family (Hsp40) member C10): involved in, IBA
- ern1 (endoplasmic reticulum to nucleus signaling 1): acts upstream of or within, IEA | involved in, IBA
